Organism: Homo sapiens
Source: Harmonizome dataset GeneRIF Biological Term Annotations
Set type: biological term
Association: gene-biological term associations from literature-supported statements describing functions of genes
Measurement: association by literature curation

Genes (8):
CCL26, IL10, FIBCD1, CHI3L1, NOD2, CHIT1, TLR9, CHIA

Set: chitin
An aminoglycan consisting of beta-(1->4)-linked N-acetyl-D-glucosamine residues. (Chemical Entities of Biological Interest Ontology, CHEBI_17029)
